Transcription factor: ZNF830 (zinc finger protein 830)
Species: Homo sapiens
Database: ChEA3 tissue library, skin
Content: genes co-expressed with the factor in samples of this tissue

Co-expressed genes (300):
AC010525.5, RP5-1053E7.2, RP13-539F13.2, SCAND3P1, RPS4XP1, POLR1C, RP1-261D10.1, CTD-2282P23.1, NBDY, MZT1P1, RP1-85D24.3, SUMO2P18, DDX27, FAH, AIPL1, RAD51C, ZNF29P, ALKBH2, CEP104, SSR4, TRAPPC2B, CBY1, AC144568.4, NICN1, RP11-467J12.2,
RP11-51F16.8, MTMR2, TIMMDC1, CH17-219N22.1, DCUN1D3, RAD18, UQCC2, ZP3, RP4-800G7.2, POLR3K, USP27X, TOX4, CTSLP2, POP4, KNOP1P4, PDZD11, EIF4E2, NDUFA6, HNRNPA1P40, CHST5, USE1, AC073055.2, PAK3, VPS26BP1, PSMB5,
NDUFB4, TRAPPC4, RP1-296G17.3, RARS2, RP11-113I24.1, PNPO, POLG2, CWC15, XXBAC-BPG111L9.8, PRPF38A, TFB1M, FGF18, RP11-334E6.2, OR4A49P, SMIM26, MRPL36, RP1-292B18.1, BCORP1, OR8B5P, MED18, CYCSP35, EIF4BP9, TADA2A, ATP5MC1, SAMD12,
PGAP4, ZNF232, NDUFC2-KCTD14, POLR2G, RBM22P2, RP5-1073F15.1, CMC2, MIEN1, MRPS17, ASGR1, MED8, PGAM1P10, SCNM1, PDGFA, BCDIN3D, SNRPF, SNRPB2, NDUFA12, MRPL48, RP11-43P5.1, PDHX, PIGBOS1, SS18L2, CDRT4, NDUFB2,
UQCR10, CCDC38, RP11-680E19.1, ISG20L2, CCDC158, TIAL1, AAMDC, RPL21P120, LYRM1, ZNF969P, RP11-651P23.4, NDUFA7, FAM178B, SH3BGRL3, HSH2D, CASP6, PSME1, PPIE, TOMM5, COA6, CTD-2206N4.4, RRP8, COX14, LGI1, CTAGE7P,
ZNF70, POLR1H, PSMB3, RP11-500M8.7, ATP1B2, MRPL50P4, HMGN1P15, GLRX2, MYADML, ARPIN-AP3S2, SLC2A4, IMMP1L, POLR2F, ZPLD1, PSME2, ZNF716, RIPPLY3, SPRYD7, TMEM126A, MRPS23, CHMP4A, ROMO1, ZSWIM7, METTL2A, CNGB1,
MED20, STK33P1, NSMCE1, CTD-2245F17.3, GALM, ERCC4, PSENEN, GNG5, EOLA2, NSDHL, RPP30, ATP5MJ, TMEM38A, NDUFA9, SMIM7, CYP20A1, MIR1915HG, TRAPPC2L, SLC50A1, MRPL22, ING1, ZNF578, ZNF491, OR7E91P, MYOG,
MAP10, NOP10, ORMDL2, METTL1, ZNF20, SUCLG1, MRPL17, TSFM, CEP41, COX6A1, KIAA1210, KLHL18, DRG1, RPGRIP1, HNRNPA1P29, TTC38, EMC3, MED11, C2orf76, UBTFL9, NEK8, EEF1AKMT1, PSMB1, MTCH2, MRPS28,
GPR85, NABP2, SIRPB2, MARVELD3, SNU13, MRPL33, INTS12, SAMD10, ELL3, POLR2I, FAM162A, FUT2, MRPL18, COMMD1, ZSCAN4, TPI1, RNASEH2B, PTGIR, POLR2H, MRPL34, NUDT6, RP4-673D20.6, TPI1P1, RP5-994D16.11, EIF3I,
RAE1, FGF1, C9orf78, ZNF2, NFKBID, HAUS5, CTD-3105H18.14, NSUN4, ANKRD13C-DT, RP11-710M11.1, ZNF343, LAMTOR2, METTL22, KRTCAP2, NUTF2, MED31, NDUFA3, CTD-2369P2.10, SAA2-SAA4, EIF6, AC009302.2, RUNDC3A, NDUFAF2, HIKESHI, PSMD11,
RP11-617J18.1, CKLF, SLC5A5, MTHFD2P1, EEF1A1P9, NDUFAF1, IFT22, CHCHD4, TIMM21, FICD, LAMTOR5, MRPL27, TMEM258, DYNLRB1, AC024592.12, TMEM179B, BLVRB, RP11-411B6.6, TTC1, RBM48, MLX, TIMM8B, EFCAB11, RP11-44F14.1, TTC9C,
OST4, ELOB, RPP21, CTD-2550O8.5, RIPK2, RP11-745O10.4, MTHFD2P6, MT-CO2, AC073065.3, U2AF1L4, UBE2L6, SOAT2, TBC1D3G, RANGRF, PRR13, WASHC3, CRPPA, WNT3, FMC1, COMMD9, ATP5MG, ELP5, AC138517.6, SSBP1, WDR54
